Gene set: Centrocyte - Lymph Node
Species: Homo sapiens
Database: Enrichr library HuBMAP ASCTplusB augmented 2022
Set type: marker genes of a cell type
Resource: https://hubmapconsortium.github.io/ccf-asct-reporter/

Genes (106):
- SNX29P2 (sorting nexin 29 pseudogene 2)
- FCGR2B (Fc gamma receptor IIb)
- CD40 (CD40 molecule)
- DEPDC1 (DEP domain containing 1)
- TLR7 (toll like receptor 7)
- TLR1 (toll like receptor 1)
- ETS1 (ETS proto-oncogene 1, transcription factor)
- CD83 (CD83 molecule)
- CNR1 (cannabinoid receptor 1)
- TREML2 (triggering receptor expressed on myeloid cells like 2)
- CD38 (CD38 molecule)
- IL2RG (interleukin 2 receptor subunit gamma)
- CD22 (CD22 molecule)
- MS4A1 (membrane spanning 4-domains A1)
- CD80 (CD80 molecule)
- IRF8 (interferon regulatory factor 8)
- PRAMENP (PRAME N-terminal like, pseudogene)
- CXCR5 (C-X-C motif chemokine receptor 5)
- SERPINA9 (serpin family A member 9)
- CD74 (CD74 molecule)
- RP11-876N24.1
- TNFRSF17 (TNF receptor superfamily member 17)
- MPEG1 (macrophage expressed 1)
- FCRL1 (Fc receptor like 1)
- PLD4 (phospholipase D family member 4)
- CD19 (CD19 molecule)
- TFEC (transcription factor EC)
- KLHL14 (kelch like family member 14)
- CCNB2 (cyclin B2)
- CD79A (CD79a molecule)
- BIRC3 (baculoviral IAP repeat containing 3)
- BLNK (B cell linker)
- CR1 (complement C3b/C4b receptor 1 (Knops blood group))
- IRF4 (interferon regulatory factor 4)
- IGKV5-2 (immunoglobulin kappa variable 5-2)
- ABCB4 (ATP binding cassette subfamily B member 4)
- KMO (kynurenine 3-monooxygenase)
- CIITA (class II major histocompatibility complex transactivator)
- LRRC18 (leucine rich repeat containing 18)
- FCRLA (Fc receptor like A)
- TLR10 (toll like receptor 10)
- TNFRSF13B (TNF receptor superfamily member 13B)
- RP11-564A8.8
- GAPT (GRB2 binding adaptor protein, transmembrane)
- SPIB (Spi-B transcription factor)
- RP11-404F10.6
- LTB (lymphotoxin beta)
- TLR6 (toll like receptor 6)
- MARCHF1 (membrane associated ring-CH-type finger 1)
- BTK (Bruton tyrosine kinase)
- CD180 (CD180 molecule)
- EBF1 (EBF transcription factor 1)
- BTBD6P1 (BTB domain containing 6 pseudogene 1)
- WDFY4 (WDFY family member 4)
- ARHGAP24 (Rho GTPase activating protein 24)
- ANLN (anillin, actin binding protein)
- LY86 (lymphocyte antigen 86)
- FCRL4 (Fc receptor like 4)
- TPX2 (TPX2 microtubule nucleation factor)
- CLEC17A (C-type lectin domain containing 17A)
- CD79B (CD79b molecule)
- PAX5 (paired box 5)
- ZEB2 (zinc finger E-box binding homeobox 2)
- PLEKHG7 (pleckstrin homology and RhoGEF domain containing G7)
- NPM1P25 (nucleophosmin 1 pseudogene 25)
- FCER2 (Fc epsilon receptor II)
- VPREB3 (V-set pre-B cell surrogate light chain 3)
- MKI67 (marker of proliferation Ki-67)
- PIK3AP1 (phosphoinositide-3-kinase adaptor protein 1)
- MME (membrane metalloendopeptidase)
- CCR6 (C-C motif chemokine receptor 6)
- IRAG2 (inositol 1,4,5-triphosphate receptor associated 2)
- CR2 (complement C3d receptor 2)
- PRKCB (protein kinase C beta)
- DNAJC5B (DnaJ heat shock protein family (Hsp40) member C5 beta)
- JAK3 (Janus kinase 3)
- ESR2 (estrogen receptor 2)
- TCL1A (TCL1 family AKT coactivator A)
- FCRL2 (Fc receptor like 2)
- CD27 (CD27 molecule)
- CYBB (cytochrome b-245 beta chain)
- RUBCNL (rubicon like autophagy enhancer)
- IGHD (immunoglobulin heavy constant delta)
- IL7 (interleukin 7)
- CD1C (CD1c molecule)
- CTSS (cathepsin S)
- IGHV5-78 (immunoglobulin heavy variable 5-78 (pseudogene))
- ADAM28 (ADAM metallopeptidase domain 28)
- BANK1 (B cell scaffold protein with ankyrin repeats 1)
- HJURP (Holliday junction recognition protein)
- PNOC (prepronociceptin)
- AICDA (activation induced cytidine deaminase)
- SWAP70 (switching B cell complex subunit SWAP70)
- IL2RA (interleukin 2 receptor subunit alpha)
- STAP1 (signal transducing adaptor family member 1)
- BCL6 (BCL6 transcription repressor)
- TNFRSF13C (TNF receptor superfamily member 13C)
- RP11-34E5.4
- BCL11A (BCL11 transcription factor A)
- NAPSB (napsin B aspartic peptidase (pseudogene))
- MILR1 (mast cell immunoglobulin like receptor 1)
- HLA-DOB (major histocompatibility complex, class II, DO beta)
- CNR2 (cannabinoid receptor 2)
- PIK3CG (phosphatidylinositol-4,5-bisphosphate 3-kinase catalytic subunit gamma)
- PLA2G2D (phospholipase A2 group IID)
- TASL (TLR adaptor interacting with endolysosomal SLC15A4)
